Organism: Homo sapiens
Source: Harmonizome dataset Phosphosite Textmining Biological Term Annotations
Set type: biological term
Association: protein-biological term associations by occurrence of biological term in abstracts of publications describing phosphosite on protein
Measurement: association by text-mining

Genes (365):
AATF, ABL1, ACACA, ACE, AFF1, AICDA, AK7, AKT1, AKT1S1, AKT2, ANKRD28, APBB1, APP, AR, ARID4A, ATF1, ATF2, ATF4, ATF7, ATIC, ATM, ATR, ATXN1, BAD, BLVRA,
BRAF, CAMK4, CASP1, CASP6, CBX3, CCND1, CCNH, CD226, CD28, CD300LB, CD44, CDC25B, CDC25C, CDK1, CDK2, CDK7, CDK9, CDKN1B, CDX2, CEBPB, CHEK1, CHEK2, CHUK, CIITA, CLOCK,
CREB1, CREBBP, CREM, CRTC2, CSF1R, CSF2RB, CTBP1, CTCF, CTDP1, CTNNB1, CUX1, DAB1, DAXX, DDIT3, DDX5, DGAT1, E2F1, EGFR, EGR1, EIF2S1, EIF4EBP1, ELAVL1, ELF4, ELK1, ELK3,
ELK4, EP300, EPOR, EPRS1, ERBB2, ERCC3, ESR1, ESR2, ESRRA, ESRRG, ETS1, ETS2, EXOSC9, FGFR1, FLI1, FLII, FOS, FOXA2, FOXC1, FOXL2, FOXM1, FOXO1, FOXO3, FOXO4, FOXO6,
GATA1, GATA4, GHR, GJA1, GJD2, GLI2, GLI3, GLO1, GPM6A, GRIN2B, GSK3A, GSK3B, GTF2A1, GTF2B, GTF2F1, GTF2I, H1-2, H1-5, H2AC13, H2AX, H2BC15, H2BC3, H3-3A, H3C1, HCLS1,
HDAC1, HDAC2, HDAC4, HDAC5, HDAC7, HDAC9, HES6, HIF1A, HLTF, HNF4A, HNRNPK, HOXA10, HSF1, HSPB1, IFNAR1, IKBKB, INSR, IRAK1BP1, IRF1, IRF2, IRF4, IRF8, IRS1, IRS2, JAK2,
JUN, JUNB, JUND, JUP, KAT5, KCNIP3, KCNJ1, KDR, KIT, LAT, LCK, LEPR, LIPE, MAF, MAF1, MAFA, MAGEA11, MAP2K1, MAP2K5, MAP2K6, MAP2K7, MAP3K5, MAP3K8, MAPK1, MAPK14,
MAPK3, MAPK7, MAPK8, MAPKAPK2, MAPT, MARK3, MAX, MAZ, MBD4, MCM2, MCM3, MCM7, MDC1, MDM2, MDM4, MECP2, MED1, MEF2A, MEF2C, MEF2D, MEN1, MET, MIP, MITF, MLXIPL,
MMP14, MSN, MTOR, MXD1, MYB, MYBL2, MYC, MYF6, MYL12B, MYO5A, MYOCD, MYOG, NACA, NCOA2, NCOA3, NCOR1, NCOR2, NEK9, NEUROD1, NEUROG1, NFAT5, NFATC1, NFATC2, NFATC3, NFATC4,
NFE2L2, NFKB1, NFKB2, NFKBIA, NFKBIB, NKX2-1, NKX2-5, NME2, NOLC1, NOS3, NOTCH1, NPM1, NR1H3, NR2C1, NR3C1, NR4A1, NR4A2, NR5A1, PA2G4, PAK1, PARP1, PAX6, PCBP1, PCGF1, PCYT1A,
PDPK1, PDX1, PEA15, PER2, PGR, PHB2, PHF20, PHF8, PHOX2A, PI4KB, PIAS1, PIAS2, PLCG1, PML, POLR2A, POU3F2, PPARA, PPARG, PPARGC1A, PPP1CC, PPP1R12A, PPP1R17, PPP2CA, PRKAA1, PRKAA2,
PRKCB, PRKCE, PRKCZ, PRKD1, PRLR, PSEN1, PTEN, PTK2, PTPN6, PXN, RACK1, RAF1, RARA, RARB, RARG, RB1, RBPJ, RCAN1, RELA, RFC1, RHOA, RPS6, RPS6KA1, RPS6KA5, RPS6KB1,
RPTOR, RRN3, RUNX1, RUNX2, RXRA, SATB1, SFPQ, SH2B3, SH3BP2, SIK1, SIK2, SKAP1, SMAD2, SMAD3, SMAD4, SMAD5, SMAD7, SOX2, SOX9, SP1, SPI1, SPTLC1, SRC, SREBF1, SREBF2,
SRF, SSB, STAT1, STAT2, STAT3, STAT4, STAT5A, STAT5B, STAT6, STRAP, SUB1, SUPT5H, TBL1X, TBL1XR1, TBX21, TCF3, TFAP2A, TFCP2, TFEB, TP53, TP63, TP73, TRIM28, TUBGCP6, TXK,
UBTF, USF1, VASP, VAV1, VCL, VDR, WIPF1, WWOX, XIAP, YAP1, YWHAB, YY1, ZAP70, ZIC2, ZNF622

Set: transcription-genetic
